membrane docking
Gallus gallus, Gene Ontology annotations

The initial attachment of a membrane or protein to a target membrane. Docking requires only that the proteins come close enough to interact and adhere.

Identifier: GO:0022406
Parent terms: is a cellular process
Child terms with annotated genes: membrane to membrane docking (2); protein to membrane docking (3); organelle localization by membrane tethering (9)
Aspect: biological process
Evidence codes: IBA biological aspect of ancestor; ISS sequence or structural similarity

Genes annotated directly (1):
- CHP1 (calcineurin like EF-hand protein 1): involved in, IBA; ISS

Further genes annotated to more specific terms (14):
- ATG14 (autophagy related 14)
- ATP2A2 (ATPase sarcoplasmic/endoplasmic reticulum Ca2+ transporting 2)
- CALM1 (calmodulin 1)
- EZR (ezrin)
- LOC421690 (vacuolar protein 8-like)
- MSN (moesin)
- PDZD8 (PDZ domain containing 8)
- PEX16 (peroxisomal biogenesis factor 16)
- PEX26 (peroxisomal biogenesis factor 26)
- RAB7A (RAB7A, member RAS oncogene family)
- SNAP29 (synaptosome associated protein 29)
- STX17 (syntaxin 17)
- VMP1 (vacuole membrane protein 1)
- ZFYVE27 (zinc finger FYVE-type containing 27)
